Organism: Mus musculus
Source: miEAA, GO Annotations indirect mature

microRNAs (2):
mmu-miR-181a-5p mmu-miR-7b-5p

microRNA set: establishment or maintenance of polarity of embryonic epithelium (GO:0016332)
